# guanylate cyclase activity

Organism: Homo sapiens
Source: Harmonizome dataset GO Molecular Function Annotations 2015
Set type: molecular function

Catalysis of the reaction: GTP = 3',5'-cyclic GMP + diphosphate. (Gene Ontology, GO_0004383)

Genes (8):
GUCY1A1, GUCY1A2, GUCY1B1, GUCY2C, GUCY2D, GUCY2F, NPR1, NPR2

Link: http://amigo.geneontology.org/amigo/term/GO:0004383
